GO term: manganese ion export across plasma membrane
Species: Mus musculus
Database: Gene Ontology annotations
Description: The directed movement of manganese ions from inside of a cell, across the plasma membrane and into the extracellular region.
Identifier: GO:0140048
Synonyms: manganese ion export from cell
Parent terms: is a manganese ion transmembrane transport; is a export across plasma membrane
Aspect: biological process
Evidence codes: IEA electronic annotation; ISO sequence orthology; ISS sequence or structural similarity

Genes annotated directly (1):
- Slc30a10 (solute carrier family 30, member 10): involved in, ISS; IEA; ISO
